Organism: Homo sapiens
Source: Harmonizome dataset MiRTarBase microRNA Targets
Set type: microRNA
Association: target gene-microRNA associations from low-throughput or high-throughput microRNA targeting studies
Measurement: association by data aggregation

Genes (420):
SLC39A11, JAG1, STX6, UBE3A, LITAF, TMED5, ARHGAP11A, BSN, SP110, CEP70, TCF12, VEZT, ZBTB8A, TGFB2, CRLF1, BCL2L11, SLC25A15, IFT80, AGPAT5, LIMD2, B3GALNT1, SET, YWHAZ, CASP3, CHGB,
CDKN2B, CHPT1, MKRN1, ZNF571, TGM2, PRDX1, EXT1, TSC22D2, FAM3C, PHLDA1, THRA, INSIG2, SNRPA1, ENAH, TMTC4, SERP1, PCGF5, FSTL3, SUZ12, CSTF2, DNAJC2, ABHD4, USP10, APPL2, MTPN,
MRE11, PIGB, DGKD, CEP44, DNMT3B, DISP2, GPR157, PRKCA, TRMT10A, RPGR, PARP1, CMTM4, DPYSL3, IFI6, RHOQ, PDK1, ZFHX2, GFM2, UBLCP1, CDC42, NLE1, SPAG9, TNS3, ALMS1, TMEM145,
SENP1, BAZ1A, CDIN1, AGTPBP1, PLAG1, YY1AP1, TIMM8A, RASD1, KIAA1191, PPCS, CENPF, SLC6A6, ELL2, MNS1, DESI1, UXS1, CRABP2, TTC7B, JPT1, CRLF3, HSP90AA1, RBBP8, LDHB, ELAVL4, RAP2C,
RAB6A, GRPEL2, CLDN1, FKBP1B, TMEM74B, SLC25A42, TMED8, LYPD5, NELFCD, APH1B, RRAGC, OPA1, WTAP, CPOX, ABI2, TPRG1L, ODF2, SEC23A, SIPA1L3, ITIH4, MOSPD3, RPN1, DOK7, HOMER2, BAK1,
GTPBP4, ANKRD46, SH3D19, MLEC, NUDT21, ACSL3, EFTUD2, ENOPH1, IDNK, OGFOD1, NETO2, TMX3, SYNCRIP, CYP20A1, RMDN3, RHOA, FYTTD1, C1GALT1, STK38L, LSM12, VASN, KDSR, ZC3HAV1, RAB3B, ANKRD1,
COX20, CCDC32, PHF20L1, ZBED1, GATAD1, SEC24C, PAFAH2, SERTAD2, RAPGEF1, VPS37D, MAP2K4, CMAS, CCDC88B, SLC4A1AP, STX3, SGMS2, EIF4G3, PPP2R3C, ZFP36L2, TPR, SH3BP4, TMEM25, USP1, KLHL7, PHTF2,
AHCYL1, CELF2, BOD1L1, RAB10, PIK3IP1, FAH, DGLUCY, METTL2B, TBX19, GSC, SLC35A3, MTDH, MIR17HG, PEX11B, PRRT3, RDH11, CHSY1, DPY19L1, ESPNL, IGFBP3, EIF2S1, SEMA3C, HYCC2, PROCR, MAT2B,
DLG4, ARL2BP, EEA1, LHFPL2, NCAM1, ZFP91, KHK, STPG1, F3, COL12A1, UNC13B, SAMD11, LMAN2, TIMM17A, AXL, IL1RAP, SGO2, KLK10, PLEKHA3, UCHL3, DNAJC8, PTPN12, KCNQ2, ZDHHC11, EMP1,
MBD2, UGCG, CKAP2, PHF3, CEP128, DCTN5, PBXIP1, HOXB13, CEP19, CUL5, ITGB1, FZD8, MAPKAP1, ATG7, MR1, RTN2, SNPH, GALM, NAGPA, IFT46, EIF4EBP2, TENT2, NUP58, CREB3, CHPF,
RBPJ, RPUSD4, USP46, MINDY2, EBAG9, PSME4, TNPO3, STRBP, KIAA0232, BATF2, OTX1, DUT, CRIM1, PTP4A2, FAM89A, PUDP, NAT10, CTDSP2, GATA6, CORO1C, FZD4, VGLL4, CAB39, PTPMT1, NUS1,
RCN2, BCL10, NSD3, USP31, STAP2, NUMB, SKA2, TMEM170A, SETD7, FOLR1, CCDC88A, RAB28, SAMD4A, RB1CC1, CFL2, PSIP1, PALS1, GOLGA4, WWC1, DRC4, SLC35B4, CCDC59, KMT5A, CEP57L1, FKBP1A,
IQCE, NCOA7, KCTD10, DCUN1D4, NOLC1, SFT2D2, LEPROTL1, ZNF614, PGM2, HEY1, PTPN1, PAQR8, BIRC3, EIF2AK2, RIMS3, CARD8, SCLY, RPGRIP1L, AEBP2, PPP1R2, KIAA0513, RIDA, DAZAP2, ZNF404, MYBL1,
OSBPL8, CYP2U1, PRDX3, SPRED1, NPPB, IL17RA, BMAL2, METTL2A, DIP2C, C1QBP, COG2, SESN1, RLF, RRAGB, ACSL4, NRBP1, RPN2, KCNN4, BCL2, PRKX, BDH2, NDST1, CTSC, SLC7A6, TOR1AIP2,
AZI2, CDCA7L, ERP44, SNX25, KLHDC8B, BKGD, DNAH11, CCN2, NXT2, ASAP2, POC1B, SDC1, AQP11, AKAP7, NSFL1C, MAP3K8, CIP2A, NT5C2, MED8, XPR1, DR1, AMMECR1, CNN3, PAFAH1B1, ZNF785,
TBC1D5, TAF3, REEP3, CDR2, WDR1, HERPUD1, WWC2, EMC3, EBPL, EXOC6, TMEM106B, ZNF540, LPCAT1, JAK2, CIAO2A, SNAPC1, ADIPOR2, TNNI3, FBXO8, KRT8, PIP4P2, MREG, SUB1, RAB3D, CXADR,
YAP1, RASSF8, HK2, PEBP1, ZNG1B, RLIG1, GDAP1, OXNAD1, KPNA4, NIN, ZNG1C, DUSP6, PDGFC, EFNB2, EXO1, TNFSF13, GKAP1, SYT15, IFIT1, CALU

Gene set: hsa-miR-375
microRNA 375. microRNAs (miRNAs) are short (20-24 nt) non-coding RNAs that are involved in post-transcriptional regulation of gene expression in multicellular organisms by affecting both the stability and translation of mRNAs. miRNAs are transcribed by RNA polymerase II as part of capped and polyadenylated primary transcripts (pri-miRNAs) that can be either protein-coding or non-coding. The primary transcript is cleaved by the Drosha ribonuclease III enzyme to produce an approximately 70-nt stem-loop precursor miRNA (pre-miRNA), which is further cleaved by the cytoplasmic Dicer ribonuclease to generate the mature miRNA and antisense miRNA star (miRNA*) products. The mature miRNA is incorporated into a RNA-induced silencing complex (RISC), which recognizes target mRNAs through imperfect base pairing with the miRNA and most commonly results in translational inhibition or destabilization of the target mRNA. The RefSeq represents the predicted microRNA stem-loop. [provided by RefSeq, Sep 2009] (NCBI Entrez Gene Database, 494324)
Link: http://mirtarbase.mbc.nctu.edu.tw/php/detail.php?mirtid=MIRT000053
